Gene set: LOUNH91
Species: Homo sapiens
Database: Harmonizome dataset CCLE Cell Line Gene Mutation Profiles
Description: disease: carcinoma, squamous cell (Cell Line Ontology, CLO_0007376)
Set type: cell line
Association: gene-cell line associations by mutation of gene in cell line
Measurement: gene mutation by hybrid capture sequencing

Genes (84):
BMP2K, ELN, AFF4, CREB3L2, CLTCL1, EIF2AK4, STRADA, ADGRG4, AKAP9, WNK3, NFIA, CDK11B, FBN1, CTBP2, MAP2K6, FLI1, HNF1A, LMNA, TRIM33, NLRP10, NEK3, CEP43, MGA, TAOK3, ADCK1,
PLK2, USP6, MAPKAPK3, KAT6B, EPHB6, MECOM, NR1H2, PDGFRA, EGFR, CACNB2, VEGFC, AKAP12, LATS2, FANCB, IL21R, GUCY2C, CCR1, EPS15, EIF4E, SORL1, AURKC, TP53BP1, FLNB, GRIA3, EP300,
ILK, MAML2, CYP1B1, ETV1, TP63, VRK3, FGFR3, TP53, PRKDC, AMER1, NF2, TCF21, PLK3, MAML3, PREX2, CLTC, TOP2B, NCAM1, EPHA6, PIK3C2G, DACH1, SLC6A8, PAX3, CASP4, FN1,
STK31, ASPH, SMURF2, CHD9, TNIK, ADAM28, ADAM29, PIK3CA, EIF4G1
